Organism: Mus musculus
Source: miEAA, GO Annotations indirect mature

microRNAs (48):
- mmu-let-7b-5p
- mmu-miR-1192
- mmu-miR-124-3p
- mmu-miR-129-5p
- mmu-miR-132-3p
- mmu-miR-136-5p
- mmu-miR-15a-5p
- mmu-miR-17-5p
- mmu-miR-181a-5p
- mmu-miR-185-5p
- mmu-miR-190a-5p
- mmu-miR-1931
- mmu-miR-1964-5p
- mmu-miR-199a-3p
- mmu-miR-199b-3p
- mmu-miR-1a-3p
- mmu-miR-206-3p
- mmu-miR-223-3p
- mmu-miR-25-3p
- mmu-miR-26a-5p
- mmu-miR-297a-5p
- mmu-miR-301b-3p
- mmu-miR-30e-5p
- mmu-miR-32-5p
- mmu-miR-324-3p
- mmu-miR-335-3p
- mmu-miR-340-5p
- mmu-miR-3473a
- mmu-miR-362-5p
- mmu-miR-363-3p
- mmu-miR-367-3p
- mmu-miR-425-5p
- mmu-miR-466d-5p
- mmu-miR-466i-5p
- mmu-miR-466k
- mmu-miR-466l-3p
- mmu-miR-466l-5p
- mmu-miR-495-3p
- mmu-miR-5114
- mmu-miR-541-5p
- mmu-miR-653-5p
- mmu-miR-679-3p
- mmu-miR-694
- mmu-miR-758-3p
- mmu-miR-882
- mmu-miR-9-5p
- mmu-miR-92a-3p
- mmu-miR-92b-3p

microRNA set: mRNA regulatory element binding translation repressor activity (GO:0000900)
